PMC2901551__F1
Homo sapiens, Harmonizome dataset PFOCR Pathway Figure Associations 2023

mTOR signal pathway (Pathway Figure Optical Character Recognition, )

Study: PMC2901551
Link: https://pfocr.wikipathways.org/figures/PMC2901551__F1.html
Set type: pathway

Genes (12):
MLST8, MTOR, DEPTOR, TSC2, PRR5L, RHEB, PDK1, TSC1, PTEN, PRR5, IRS1, RICTOR
